gga-miR-6679-5p
Gallus gallus, miRDB v6.0

Method: targets predicted by MirTarget, scored from 50 to 100; a score above 80 is most likely real

Predicted targets, score 80 to 90 (69):
GLI3, SLC38A9, LOC771515, KCNJ4, TMEM144, SLC20A2, AvBD14, VDAC3, CHST4, KSR1, AHCYL2, NR2C2, SIN3B, NTRK2, PLLP, CENPU, KCNK5, DCLK1, TUBB6, WDR89, EPB41L3, RSPRY1, RSBN1L, IDI1, ITGB8,
GGA3, KMT5A, MYPN, VDAC1, MAFK, BBIP1, RTEL1, MAP3K7CL, FAM198A, NFATC1, ATXN1L, IL1RAPL2, RBBP5, LOC420562, CPEB2, TUBE1, SEC24A, PTGFRN, PLCXD3, PDZK1P1, DENND6A, NUCB2, SNCA, OSBPL11, OSBPL9,
SHANK2, WDR72, DYRK2, EVA1A, XPR1, PTCHD1, NFATC3, RALGPS2, MCEE, ERICH6B, ZNF407, TTC33, HERPUD2, MAL2, ADGRL2, CFAP20, BLOC1S4, LY6E, WIPF1

Predicted targets, score 90 to 100 (30):
- MMD (monocyte to macrophage differentiation associated)
- FST (follistatin)
- GATA2 (GATA binding protein 2)
- ICE1 (interactor of little elongation complex ELL subunit 1)
- GINS3 (GINS complex subunit 3)
- ZBTB26 (zinc finger and BTB domain containing 26)
- BRD3 (bromodomain containing 3)
- PTPRT (protein tyrosine phosphatase, receptor type T)
- TFAP2B (transcription factor AP-2 beta)
- CCDC186 (coiled-coil domain containing 186)
- CADM2 (cell adhesion molecule 2)
- TRERF1 (transcriptional regulating factor 1)
- KBTBD2 (kelch repeat and BTB domain containing 2)
- CACYBP (calcyclin binding protein)
- TRMT9B (tRNA methyltransferase 9B (putative))
- ITGA9 (integrin subunit alpha 9)
- CAPN2 (calpain 2)
- STS (steroid sulfatase)
- SLC44A5 (solute carrier family 44 member 5)
- CHSY3 (chondroitin sulfate synthase 3)
- XKR6 (XK related 6)
- PITPNA (phosphatidylinositol transfer protein alpha)
- SCCPDH (saccharopine dehydrogenase (putative))
- LRIG3 (leucine rich repeats and immunoglobulin like domains 3)
- P4HB (prolyl 4-hydroxylase subunit beta)
- SH3GLB1 (SH3 domain containing GRB2 like endophilin B1)
- SOGA1 (suppressor of glucose, autophagy associated 1)
- HOOK3 (hook microtubule tethering protein 3)
- RNF151 (ring finger protein 151)
- ZBTB43 (zinc finger and BTB domain containing 43)

Transcript models since retired from RefSeq, score 80 or more (67):
XM_004937722, XM_004937723, XM_004937725, XM_004937731, XM_004938375, XM_004938428, XM_004942018, XM_004944058, XM_004946986, XM_004946990, XM_004946993, XM_015274066, XM_015274067, XM_015274086, XM_015277572, XM_015278639, XM_015280152, XM_015280154, XM_015280157, XM_015280165, XM_015280166, XM_015280167, XM_015280168, XM_015280169, XM_015280175,
XM_015280177, XM_015280178, XM_015280179, XM_015280180, XM_015280182, XM_015282176, XM_015282424, XM_015282427, XM_015282565, XM_015282570, XM_015282582, XM_015286882, XM_015286883, XM_015286885, XM_015286886, XM_015286887, XM_015286888, XM_015286890, XM_015287498, XM_015288579, XM_015288794, XM_015288799, XM_015288805, XM_015288813, XM_015288956,
XM_015289957, XM_015292336, XM_015292337, XM_015292715, XM_015293077, XM_015293079, XM_015296783, XM_015296784, XM_015296785, XM_015296786, XM_015296788, XM_015299566, XM_015299571, XM_417344, XM_417347, XM_417655, XM_421333
